JAK1
Homo sapiens, Harmonizome dataset Pathway Commons Protein-Protein Interactions

Janus kinase 1. Janus kinase 1 (JAK1), is a member of a new class of protein-tyrosine kinases (PTK) characterized by the presence of a second phosphotransferase-related domain immediately N-terminal to the PTK domain. The second phosphotransferase domain bears all the hallmarks of a protein kinase, although its structure differs significantly from that of the PTK and threonine/serine kinase family members. JAK1 is a large, widely expressed membrane-associated phosphoprotein. JAK1 is involved in the interferon-alpha/beta and -gamma signal transduction pathways. The reciprocal interdependence between JAK1 and TYK2 activities in the interferon-alpha pathway, and between JAK1 and JAK2 in the interferon-gamma pathway, may reflect a requirement for these kinases in the correct assembly of interferon receptor complexes. These kinases couple cytokine ligand binding to tyrosine phosphorylation of various known signaling proteins and of a unique family of transcription factors termed the signal transducers and activators of transcription, or STATs. [provided by RefSeq, Jul 2008] (NCBI Entrez Gene Database, 3716)

Link: http://www.ncbi.nlm.nih.gov/gene/3716
Set type: interacting protein
Association: protein-protein associations from low-throughput or high-throughput protein-protein interaction data
Measurement: association by data aggregation

Genes (1092):
RPS6KA5, KIF20B, PPP1CB, PSEN1, SEC61A1, SFT2D3, FRMPD3, AURKB, VPS39, ILF2, PMF1, NAGLU, TXLNG, SPECC1L, TJP1, IRAK1, GADD45GIP1, FGD4, AHRR, IL6ST, PPM1B, RAB25, SMAD2, SOCS5, WASL,
CCND1, PTGES3, UBC, AHNAK, COQ8A, CAB39, MAP3K5, EIF2B5, ATF2, GRB2, CAMKK2, SEC16A, LAMP2, VAMP3, RINT1, ATP6V1C2, SNX2, DIDO1, PRKCG, IL5RA, DIAPH1, PITPNM1, SEPTIN14, EEF1A1, PPP1R7,
HOOK1, TELO2, SNX9, SLC25A33, NRAS, PTPN1, COPB1, RMND1, ARF1, TBKBP1, GPRC5A, CHP1, EPS8L2, RIMS1, PDCD6IP, STARD7, SNAPIN, TXLNA, DYRK1A, CFL1, GHR, ATP6V1D, CALM1, NUDC, ATP6V1C1,
WASHC5, PIN1, PI4KA, TRAPPC4, SIK3, MAD2L1, STOML2, CCDC47, GAPVD1, EXOC4, SNX3, SGK1, WDFY1, AKT3, KIF2A, LCK, STX5, TOM1, SPTBN1, PML, ATAD3B, RPS10P5, ACOT11, EFNB1, CCR1,
SPC25, PRKAG1, HNRNPC, SOCS4, SNAP29, AP3D1, RASL11A, VPS18, FER, MARK1, LTN1, APPL2, FGFR1, IFNGR2, NF1, KLC1, NEK6, CAMK2B, PRAF2, SEC61B, FOXO1, LIN7C, VPS35, RPL24, MAPK6,
RHOC, AP3S1, MAP2K3, AFF4, PABPC1, PRKAB1, EXOC1, SGMS1, CUX1, WASHC2A, SIK2, GTPBP1, H2AC4, PLEK2, CDC42, MYCBP, RAB35, SEL1L, PIK3R4, DCTPP1, PIK3C2B, VPS45, IFNA10, EIF2AK4, GNAI3,
EIF2B4, G3BP1, TNFAIP8, PIK3R1, DNAJA2, IQGAP1, VAPB, PPP2R2A, RAF1, UNC93B1, SSBP1, RPL38, QPCTL, CISD2, PDGFB, ATP5F1B, RALB, SEPTIN7, CSNK2B, ERBB3, PRKDC, CLTC, TAOK1, RABEP1, BTK,
ATP6V1B2, DST, AP3M1, SMC2, SHC1, SNF8, MARK2, GOLT1B, PTP4A1, TTC19, ANXA1, MDK, STXBP3, ABL1, IFNAR2, SEC22B, IPCEF1, BLOC1S2, HAUS1, SEC61G, VAV2, RAB18, TGFBR1, NEU1, TNIK,
GSN, SMC4, MVB12A, STAT1, TBK1, HSPA5, PDCD4, YKT6, RSF1, SLC25A13, BLOC1S6, EPHB1, ARHGEF10L, RACGAP1, CDIPT, ACTN4, MST1R, ULK3, AKT2, NAPA, CSNK1G3, CHD4, TSHR, ATIC, TAP1,
ARHGAP21, C2CD5, TRAPPC5, NQO2, IL4R, CSK, SLC30A9, IL2RG, TMX1, HTT, VPS4A, STX7, TESK2, PRKAR2A, PHLDA2, PRKCD, PHLDA3, ATG3, PHB2, ARL1, ECSIT, MYH9, PRKD2, ZWILCH, BMPR1A,
NAAA, RAB10, ARFGEF2, ARL8A, VPS28, PLA2G4A, SGK3, ARHGEF2, SOCS3, IGF2BP1, RSU1, RHOA, AP2A1, WASHC4, SH2B2, CHMP1B, SIRT1, BRD4, CDK4, ETS1, GOSR2, DUSP3, PTPN2, OSBP, CPNE1,
VPS25, RABL6, CCDC50, SH3GLB1, EFNB2, SSB, CCR5, XPO7, PDGFRB, PTS, GRAMD1A, HSPA1B, IL10RA, RALA, ATP6V0C, CALR, EPHB3, GOPC, TRRAP, VPS36, IGF1R, KHDRBS1, CDK13, OSBPL8, RNF20,
EMD, VPS29, PDGFA, RAPGEF4, BRAF, RAB7A, NAPG, IFNAR1, SELENBP1, DYNC1H1, RPS26, SOS1, STX3, APC, RTN3, DNAJA1, WLS, DYNLRB1, CTSA, SCFD1, ELP2, ANKFY1, NOC2L, RAB3GAP1, MOB1B,
SEPTIN10, CNPY3, CTNNB1, SNX13, CLN5, RAB23, NUP50, AXL, DCTN2, FES, TLR4, EXOC5, SH3GLB2, TMEM94, STAT3, PRKAB2, AURKA, PPP1R12A, SCYL1, BIN1, OSBPL10, CANX, ARHGAP35, SCAMP2, ANXA2,
ANKRD11, TAP2, HLA-B, PTPN6, HRAS, PTK2B, MARK3, PRDX1, ACTB, BCR, NIBAN2, FRYL, IFNGR1, SH3GL2, TAOK3, PLK4, EPB41L5, NPM1, IQGAP2, IL2, RAB20, ATG5, MNAT1, CSNK2A1, EPS8L3,
TUBGCP2, ATM, ZFPL1, STK16, TYK2, CACYBP, SCAMP4, MAPK8IP3, PRKCZ, CTTN, IFNA5, STARD5, ERLIN2, ARL2, EXPH5, CYTH3, JAKMIP1, MAPK1, RPS18, FNBP1L, SUCLA2, CAMK2A, RAB6A, GALC, PCTP,
ATP5F1A, MTOR, MAPKAPK2, NFATC2, LMO7, BCCIP, ARFGEF1, BLOC1S5, SOCS2, GAK, YIF1A, DNAJB11, RPS6KA2, RPL8, AKT1, IL6R, USH1C, ANXA5, SLC25A22, ARF6, ARHGEF1, ADAM28, HGS, WEE1, GOLIM4,
EIF2AK1, VTA1, ARL15, CCNH, PRKCB, ARAP3, PDE4A, IL9R, CBL, FLII, TJP2, PLEKHF2, EXOC2, SMPD1, DOCK5, PIK3CA, RPTOR, CDC42BPB, VTI1A, CLASP2, MOSPD2, MAPK3, CSF3R, VAC14, MITF,
PLEKHH1, DOCK6, AZI2, OSBPL11, SNX27, ARFRP1, ARCN1, STXBP2, DTNBP1, BMP2K, SMC1A, SOCS6, IRS1, CDC5L, CDC42BPG, TNRC6B, HAX1, DOK2, IFNA14, IFNA7, UGCG, STX12, CHMP6, MAPK11, NCSTN,
SEC31A, PTPN9, PLIN3, ARHGAP8, CTNND1, HSP90AB1, EXOC6, PDCD6, IFNA4, ARL5A, SNX12, USE1, ACVR1, LIMD1, ADAP1, REPS1, CHMP5, HCK, TMED1, MARK4, CDK12, CYTH1, ETS2, OXSR1, PLEKHA1,
CDK2, GOSR1, SNX5, WASF1, RANBP17, ACAD11, SNX7, SNTB2, CLK1, WASF2, RAP1A, GAA, PIAS3, AP2A2, SEPTIN2, BLOC1S4, PGAM5, IRF9, ARL8B, PPT1, XPO4, MAP2K6, RAP1GDS1, TAGLN, SRC,
ATP6V1H, VRK1, DBT, BRCA1, ATP6V1A, SDF4, MAP1S, IRAK4, SCFD2, TSG101, ZW10, SCAMP3, RPS5, PKN3, MAPK15, IFNA8, ILK, ANXA11, CSNK2A2, GBA1, PICK1, RPS6KA3, CAMK2D, VPS51, PIAS1,
HAUS3, ATP6V1E1, RHEB, RAB5B, NRBP1, MAP3K1, RABAC1, PHB1, ITK, H3-4, ANXA7, CCT5, TANK, TAGLN2, STX4, TRAPPC3, RPL12, IFNB1, RABL2A, KIF11, RPS6KA1, BCAP31, ARHGAP1, GLYR1, PKMYT1,
KNTC1, PDGFC, PKN2, ADCK1, DNMBP, AP1G1, ZWINT, NLK, RASGRP2, GAB2, RAB14, EIF3J, NEDD1, LSM14A, HSP90AA1, CDK1, LAMP1, PLS1, ATP5ME, CSNK1E, VPS33A, XPOT, ACOX3, TRAF2, DOCK1,
HIP1, RAB43, AGO3, VAV1, DGKQ, SCAMP1, PITPNA, MAP2K4, PTPN18, ASPSCR1, CSNK1A1, FERMT1, PDS5B, STAT5A, USP9X, USP41P, PHKG2, AGO4, PRKCE, RAB5A, USP8, RBX1, LAMTOR3, ANP32A, PLAUR,
SH3BP1, ARAF, STAT2, ATR, ADAM10, SAR1A, ARHGEF26, NFATC3, TMED10, GSK3B, STEAP3, MAP4K5, FIG4, PPP3CB, IFNA17, TGFBRAP1, TBC1D1, SLC25A3, STK38, TUBA1A, RAB33B, MAPKAPK3, SEPTIN9, MAP2K1, PPP5C,
ARHGAP17, RPL11, HIPK1, MYOF, TNFRSF14, RRAS2, ATP5F1C, RIC8A, PRMT5, DYNC1I2, RPS12, COG5, PTPRC, ANXA4, MAPK8, SCP2, RPL27, EPHA2, MAPRE1, ERGIC1, NCAPG, CDK5, PLEC, MCM2, GALK1,
TNRC6A, GOLPH3, CDC23, STAG1, EPHB4, CADPS2, MAP2K2, IL2RB, TIRAP, RIPK2, CDK9, TPX2, VAMP7, INPP5D, RAB8A, SNX14, SNRNP200, HLA-C, ARRB1, EIF3E, LRBA, ARF4, UBR1, RHOT2, LIMK2,
MAP3K2, RAB11B, ANAPC7, SLK, ARL6IP1, CKAP5, AP3B1, ANAPC5, UCHL3, PDS5A, CAMK2G, IRS4, EIF2B1, NUAK1, RIN1, SNX8, MAP3K4, PTPRE, TUBB, TBC1D17, EXOC3, ATG7, HIP1R, VPS26A, PDHA1,
ERGIC2, HOOK2, TUFM, SYK, PPP1CA, UBL4A, ALPK3, RAC1, RAB13, RAB5C, MAPK10, SACM1L, TNFRSF1A, ALK, GBF1, BRK1, GNAI1, WDR77, LRP10, CSF2RB, SMAD4, ACAP2, CHMP1A, STAT4, STX16,
BAZ1A, DOP1B, CYTH2, EXOC8, BRD3, ADRM1, NKIRAS2, GM2A, KIT, KIF1A, VPS33B, SH2D3A, ATP6V1G1, TTI1, PRKCA, TRIM24, CAD, SMC3, KIFC1, EPHA7, RPS6KA4, SHB, TBC1D10B, OSBPL3, STAM2,
MAPK12, RHOG, PLCG1, RAB9A, PRKCQ, SFT2D2, CIB1, ATP6V0D1, DYNC1LI2, CNN2, NEK11, TBC1D15, PIP4K2C, EEF1G, MAPK13, CXCR4, FLNB, ADK, VAMP8, FGD3, MYO6, SNRPD2, MAP3K11, PRKAA1, JAK2,
NSMCE3, SNX4, RPS9, SPEG, SPHK1, COG4, COPB2, IRAK2, RHOT1, GRTP1, IFNA6, VASP, ACVR2B, ARAP1, PPM1A, ZFYVE1, PLA2G4B, KRAS, TRIM28, FKBP1A, CHD3, IFNA2, ERLIN1, CDK11A, PCYOX1,
MAP4K2, PDPK1, COPZ1, PDZD8, TBC1D9B, YES1, MERTK, NF2, ELF3, GAB1, ARHGAP18, IFNA16, HRNR, NEK9, LYN, CYFIP2, RPS3A, DNM1L, TEC, ABR, GNA11, FLOT1, GNAS, GDI2, TRIM21,
COPE, CDC42SE2, KLC4, DTX3L, INSR, EPB41L2, RPL27A, SNX17, ASAH1, AAK1, GIGYF2, RAB3GAP2, IRS2, VAPA, RIF1, SEPTIN11, RAB1A, IL2RA, GOLGA7, EIF2B2, DNM2, LIMK1, CSNK1D, ALDOA, SNPH,
CPLX1, TAB2, PDGFD, NOS3, STX18, STARD10, RHOF, AP2M1, DOK1, USP18, SCARB2, RAB2A, TM9SF1, MON2, EIF2B3, SLC25A5, JAK3, LGMN, EGFR, MAPK9, NCKAP1, STAT5B, GNAI2, STAT6, CHMP2A,
EIF4A3, BAZ1B, DCK, COMMD3, SYNE2, MVP, RANBP1, RACK1, GNAQ, MDM2, TFRC, SLC25A1, SNX15, BNIP1, GFPT1, URGCP, ACSF2, LEMD3, LRCH4, TUBA1B, SKP1, CLPB, TNK1, GRIPAP1, AKT1S1,
LSG1, EHD4, UHRF1, SEC23A, RPL35, ANXA3, AP2B1, EIF4B, ABL2, TUBB4B, CDK7, LANCL1, SEPTIN8, ACVR1B, IFNA21, BCAP29, IST1, EHD1, RANGAP1, FYN, RAB21, PAK4, PACSIN2, CISH, PPP2R1B,
PPP1R9B, INPPL1, SAMHD1, CPNE3, RAB17, USO1, OSMR, RBM10, SIGMAR1, MAPK14, BAIAP2, ANXA9, PDGFRA, ILKAP, PLCG2, YBX1, RHOB, PTK2, ERGIC3, EPHB2, SNAP23, UBR2, CDC42BPA, CLCN7, PSAP,
VIPAS39, GNB1, MAP4K3, ROCK1, IQGAP3, IL3RA, TNK2, AP1S1, AP1M2, NTRK1, SYNJ2BP, AGK, SNX1, TBC1D4, MAGOH, EPS8, DYNC1LI1, PRKAA2, TLN1, HNRNPU, PRKAR1A, AIDA, SOCS1, VPS52, CENPV,
IKZF3, SMURF1, NCK2, DGKK, WASH2P, STAM, VPS11, TOP1, HSPA8, VPS4B, GOLPH3L, RABL3, RNF40, COG3, BET1, AGO2, MYO7B, IFNG, NSF, DDR1, GSK3A, RRAS, VPS37B, STX17, DYNLL1,
IFNA1, IPO8, KLC2, DCTN3, ERBB2, IKBKE, CLTA, RAN, ITPK1, PITPNB, STK39, PPP2CA, SHD, RB1, ARHGEF4, SACK1A, WDFY3, MELK, PABPC4, PKN1, LGR5, ABI2, TSC1, RAB1B, KIF5B,
COPG1, STAMBPL1, PLEKHG3, EIF2AK2, SOCS7, BLOC1S1, CHEK1, PTPN11, TTN, TP53BP2, PPP4R3A, IL27RA, EXOC7, STK4, RUFY1, MAPK7, ERBIN, HCFC1, TLN2, RAB19, MAP3K3, RPS25, SWAP70, RAP2B, SRRM2,
SLC25A10, KIF4A, VPS16, ANXA6, PLEKHA5, PLEKHA7, SNX6, IL21R, PLEKHA2, RPL23, ELMO3, PRKCI, MLLT1, ABI1, EIF2D, IL7R, CASK
